Organism: Homo sapiens
Source: Harmonizome dataset DisGeNET Gene-Disease Associations
Set type: disease
Association: gene-disease associations curated from genetic association studies
Measurement: genetic association by data aggregation from genome-wide association and other genetic association studies

Genes (14):
LIFR PRDM12 SCN10A NAA50 NGF SCN11A CLTCL1 NTRK1 WNK1 POMC SCN9A ARL6IP1 TAC1 TRPA1

Gene list: Congenital Pain Insensitivity
Link: https://www.disgenet.org/browser/0/1/0/C0002768
